# 3'-nucleotidase activity (GO:0008254)

Organism: Homo sapiens
Source: miEAA, GO Annotations indirect mature

microRNAs (19):
hsa-miR-155-5p, hsa-miR-450b-5p, hsa-miR-507, hsa-miR-205-5p, hsa-miR-676-5p, hsa-miR-3124-3p, hsa-miR-8485, hsa-miR-329-3p, hsa-miR-8064, hsa-miR-557, hsa-miR-4719, hsa-miR-16-5p, hsa-miR-6868-3p, hsa-miR-19b-1-5p, hsa-miR-5003-5p, hsa-miR-19a-5p, hsa-miR-513b-5p, hsa-miR-19b-2-5p, hsa-miR-362-3p
